# MP:0001236 abnormal epidermis stratum spinosum morphology

Organism: Mus musculus
Source: Enrichr library MGI Mammalian Phenotype 2017
Set type: genes associated with a phenotype

Genes (14):
- Dsc1 (desmocollin 1)
- B4galt1 (UDP-Gal:betaGlcNAc beta 1,4- galactosyltransferase, polypeptide 1)
- Jup (junction plakoglobin)
- Aldh3a2 (aldehyde dehydrogenase family 3, subfamily A2)
- Krt9 (keratin 9)
- TP63
- Krt10 (keratin 10)
- Brca2 (breast cancer 2, early onset)
- Dsg3 (desmoglein 3)
- Sfn (stratifin)
- Slc27a4 (solute carrier family 27 (fatty acid transporter), member 4)
- Itgb4 (integrin beta 4)
- Irf6 (interferon regulatory factor 6)
- Chuk (conserved helix-loop-helix ubiquitous kinase)
